Curated Gene Ontology annotations of one organism
Evidence codes: ISS sequence or structural similarity

extracellular region (cellular component, GO:0005576)
- ASIP (Agouti-signaling protein): located in, ISS

plasma membrane (cellular component, GO:0005886)
- MC1R (Melanocyte-stimulating hormone receptor): located in, ISS

receptor antagonist activity (molecular function, GO:0048019)
- ASIP: enables, ISS

type 1 melanocortin receptor binding (molecular function, GO:0070996)
- ASIP: enables, ISS

melanin biosynthetic process (biological process, GO:0042438)
- ASIP: involved in, ISS

negative regulation of adenylate cyclase-activating G protein-coupled receptor signaling pathway (biological process, GO:0106072)
- ASIP: involved in, ISS

Organism: Callithrix geoffroyi
